Gene list: glycoprotein catabolic process (GO:0006516)
Species: Caenorhabditis elegans
Database: WormEnrichr library GO Biological Process GeneRIF Predicted zscore
Set type: genes predicted for the term from their co-expression with genes already linked to it

Genes (200):
ace-2, acy-3, aex-3, agef-1, ajm-1, apa-2, B0198.3, B0353.1, blmp-1, C06B8.7, C09F9.2, C14B9.2, C34F6.10, C53C11.5, cbp-1, cdh-1, cdh-3, cdh-5, cfi-1, che-3, clc-8, clec-78, col-99, crb-1, cst-2,
daf-8, dapk-1, ddr-1, ddr-2, deb-1, dep-1, dgk-1, dig-1, dip-2, dlg-1, dnbp-1, dre-1, dys-1, eat-17, eat-6, eef-1A.2, egl-10, egl-19, egl-8, emb-9, enpl-1, epg-3, epg-5, epi-1, eps-8,
F07A11.4, F10G8.8, F13D2.1, F14B8.5, F21C10.7, F32B5.7, F39C12.1, F46H5.4, F55H12.3, fasn-1, fbn-1, fdgt-1, fln-2, fmil-1, frm-5.1, gbf-1, gck-4, gei-1, gei-8, gfrl-1, gldi-9, gogo-1, gon-1, grh-1, H05C05.1,
H11E01.3, hda-4, hecd-1, hgap-2, him-4, hlb-1, hpo-11, hum-4, hum-6, ifb-1, igcm-1, itx-1, jac-1, K09F5.6, kcc-2, ketn-1, klp-4, lam-1, lam-2, larp-1, let-2, let-268, let-805, lev-10, lin-14,
lin-17, lin-59, lrk-1, lrp-1, lrp-2, madd-2, magi-1, mca-3, mig-38, mig-6, mpz-1, mrp-1, myo-3, myrf-2, ncam-1, nep-2, nhr-119, nhr-41, nkb-1, nlr-1, noah-1, noah-2, nra-4, par-1, pat-2,
pat-3, pezo-1, plc-1, pld-1, plx-1, plx-2, pqn-87, pry-1, ptp-1, ptp-3, ptr-19, ptrn-1, pxn-2, R09E10.5, R148.3, rbc-1, rbc-2, rga-9, rig-1, rig-3, rpm-1, sax-7, scyl-1, sec-16A.2, sel-2,
set-16, shn-1, slo-1, sma-1, sma-9, spc-1, sptf-3, ssl-1, sup-37, syd-2, syg-1, syg-2, T04B8.5, T23F2.2, T28C6.7, tag-278, ten-1, tftc-1, tln-1, tmem-24, tsg-101, tub-2, uggt-1, unc-116, unc-16,
unc-33, unc-34, unc-44, unc-53, unc-68, unc-70, unc-73, unc-82, uso-1, vab-1, vab-10, vab-19, vgln-1, vps-50, W01C8.5, wdfy-3, wdr-62, xrn-1, Y39G10AR.11, Y64G10A.7, Y75B8A.13, Y75B8A.6, zfh-2, zfp-1, zoo-1
